# chloride channel activity

Organism: Mus musculus
Source: Gene Ontology annotations
Aspect: molecular function
Evidence codes: IBA biological aspect of ancestor; IDA direct assay; IEA electronic annotation; IMP mutant phenotype; ISA sequence alignment; ISO sequence orthology; ISS sequence or structural similarity; NAS non-traceable author statement; TAS traceable author statement

Enables the energy-independent facilitated diffusion of a chloride ion through a transmembrane aqueous pore or channel.

Genes annotated directly (37):
- Clic6 (chloride intracellular channel 6): enables, ISS; IEA; ISO
- Clic4 (chloride intracellular channel 4): enables, IBA; ISO; ISO PMID:10593946
- Slc26a11 (solute carrier family 26, member 11): enables, IDA PMID:23733100
- Ano1 (anoctamin 1, calcium activated chloride channel): enables, IMP (occurs in type B pancreatic cell) PMID:24885604; IDA PMID:25779870; IMP PMID:28963502; IDA PMID:31147466; 2 more
- Ano2 (anoctamin 2): enables, TAS
- Clca2 (chloride channel accessory 2): enables, IDA PMID:15284223; IMP PMID:15284223; IEA
- Gabrb3 (GABRB3, gamma-aminobutyric acid type A receptor subunit beta 3): enables, ISO; IEA
- Slc26a8 (solute carrier family 26, member 8): enables, IEA; ISO
- Best3 (bestrophin 3): enables, IDA PMID:16563389; IEA; IBA
- Clic5 (chloride intracellular channel 5): enables, IBA; ISO
- Best2 (bestrophin 2): contributes to, IDA PMID:16912113 | enables, IDA PMID:16707793; IDA PMID:18400985; IEA; IBA; 1 more
- Oca2 (oculocutaneous albinism II): enables, ISS; IEA; ISO
- Clcnka (chloride channel, voltage-sensitive Ka): enables, IDA PMID:23791703; ISO; IEA
- Slc26a9 (solute carrier family 26, member 9): enables, IDA PMID:31339488; ISO
- Mfsd8 (major facilitator superfamily domain containing 8): enables, IMP PMID:34910516; IBA; IEA; ISO
- Slc17a6 (solute carrier family 17 (sodium-dependent inorganic phosphate cotransporter), member 6): enables, ISS; ISO
- Clcn7 (chloride channel, voltage-sensitive 7): enables, IBA
- Clic3 (chloride intracellular channel 3): enables, ISS; IBA; IEA; ISO
- Gabrg3 (gamma-aminobutyric acid type A receptor, subunit gamma 3): enables, ISO; IEA
- Clic1 (chloride intracellular channel 1): enables, ISO; IBA; IEA
- Clcc1 (chloride channel CLIC-like 1): enables, IDA PMID:37142673; IBA; ISO; IEA
- Clcn3 (chloride channel, voltage-sensitive 3): enables, IBA; ISO
- Slc17a8 (solute carrier family 17 (sodium-dependent inorganic phosphate cotransporter), member 8): enables, ISS; ISO; IEA
- Slc1a4 (solute carrier family 1 (glutamate/neutral amino acid transporter), member 4): enables, IEA; ISO
- Slc17a7 (solute carrier family 17 (sodium-dependent inorganic phosphate cotransporter), member 7): enables, IDA PMID:25433636; IDA PMID:29273736; ISO
- Clca4a (chloride channel accessory 4A): enables, IDA PMID:15284223; IMP PMID:15284223
- Bsnd (barttin CLCNK type accessory beta subunit): contributes to, IDA PMID:11734858
- Clcn4 (chloride channel, voltage-sensitive 4): enables, IBA
- Clcnkb (chloride channel, voltage-sensitive Kb): enables, IMP PMID:27335120; ISO; IEA
- Gabrb2 (gamma-aminobutyric acid type A receptor subunit beta 2): enables, ISS; ISO
- Chgb (chromogranin B): enables, IDA (part of inorganic anion transport; occurs in secretory granule membrane) PMID:30456382
- Clca1 (chloride channel accessory 1): enables, ISA PMID:10049711
- Gabrg2 (gamma-aminobutyric acid type A receptor, subunit gamma 2): enables, IMP PMID:18281286; ISO
- Slc26a7 (solute carrier family 26, member 7): enables, IDA PMID:15591059; IDA PMID:24810589; IEA; ISO
- Ttyh3 (tweety family member 3): enables, ISO; IEA
- Best1 (bestrophin 1): contributes to, IEA; ISO | enables, IEA; ISO; IBA
- Cftr (CF transmembrane conductance regulator): enables, IDA PMID:20231442; IMP (occurs in type B pancreatic cell) PMID:24885604; IEA; ISS; 1 more

Genes annotated directly: enables, ISO (12):
Apol10a, Apol10b, Apol11a, Apol11b, Apol7a, Apol7b, Apol7c, Apol7e, Apol8, Apol9a, Apol9b, Clcn5

Complexes and other annotated entities (4):
- GABA-A receptor, alpha4-beta2-delta: enables, ISS
- GABA-A receptor, alpha6-beta3-gamma2: enables, NAS PMID:34417930
- GABA-A receptor, alpha6-beta3-delta: enables, NAS PMID:34417930
- GABA-A receptor, alpha6-beta2-delta: enables, NAS PMID:34417930

Further genes annotated to more specific terms (40):
Clca4b, Gabrq, Glrb, Tmc4, Gabra3, Ano6, Slc1a7, Chrm5, Glra1, Gabre, Clca3a2, Pacc1, Ano10, Glra2, Gabrd, Ttyh1, Ano7, Gabrr3, Ano5, Gabra5, Clca3a1, Gabra1, Ano8, Gabrb1, Glra4,
Clcn6, Gabrr2, Ttyh2, Ano4, Gabrp, Glra3, Clcn1, Gabra6, Gabrr1, Clcn2, Aqp6, Ano9, Nmur2, Clca3b, Gabra2

Identifier: GO:0005254
Parent terms: is a monoatomic anion channel activity; is a chloride transmembrane transporter activity
Child terms with annotated genes: intracellularly calcium-gated chloride channel activity (22); voltage-gated chloride channel activity (11); intracellularly ATP-gated chloride channel activity (1); extracellularly glutamate-gated chloride channel activity (2); extracellularly glycine-gated chloride channel activity (6); GABA-gated chloride ion channel activity (17); glycine-gated chloride ion channel activity (2); pH-gated chloride channel activity (2); volume-sensitive chloride channel activity (4)
